Organism: Macaca mulatta
Source: Gene Ontology annotations
Aspect: biological process
Evidence codes: IBA biological aspect of ancestor

Genes annotated directly: involved in, IBA (5):
- AP3D1 (adaptor related protein complex 3 subunit delta 1)
- SYNGR1 (synaptogyrin 1)
- SYNGR2 (synaptogyrin 2)
- SYNGR3 (synaptogyrin 3)
- SYNGR4 (synaptogyrin 4)

Further genes annotated to more specific terms (9):
- PRRT2 (proline rich transmembrane protein 2)
- SNAP23 (synaptosome associated protein 23)
- SNAP25 (synaptosome associated protein 25)
- SNAP29 (synaptosome associated protein 29)
- SNAP47 (synaptosome associated protein 47)
- STX11 (syntaxin 11)
- STX19 (syntaxin 19)
- STX1B (syntaxin 1B)
- STX2 (syntaxin 2)

GO term: synaptic vesicle membrane organization
A process that is carried out at the cellular level which results in the assembly, arrangement of constituent parts, or disassembly of the membrane surrounding a synaptic vesicle.
Identifier: GO:0048499
Synonyms: synaptic vesicle membrane organisation
Parent terms: is a membrane organization; part of endomembrane system organization
Child terms with annotated genes: synaptic vesicle fusion to presynaptic active zone membrane (9)
